# positive regulation of dopamine uptake involved in synaptic transmission (GO:0051586)

Organism: Homo sapiens
Source: miEAA, GO Annotations indirect mature

microRNAs (57):
hsa-miR-452-3p, hsa-miR-1277-5p, hsa-miR-4763-3p, hsa-miR-9-5p, hsa-miR-27b-3p, hsa-miR-1207-5p, hsa-miR-6808-5p, hsa-miR-4514, hsa-miR-375-3p, hsa-miR-487a-3p, hsa-miR-1247-3p, hsa-miR-124-3p, hsa-miR-6501-5p, hsa-miR-6803-5p, hsa-miR-122-3p, hsa-miR-127-5p, hsa-miR-590-3p, hsa-miR-4742-3p, hsa-miR-411-5p, hsa-miR-629-5p, hsa-miR-940, hsa-miR-6842-5p, hsa-miR-155-5p, hsa-miR-200b-3p, hsa-miR-6835-5p,
hsa-miR-452-5p, hsa-miR-4279, hsa-miR-193b-5p, hsa-miR-4740-3p, hsa-miR-6752-5p, hsa-miR-6841-3p, hsa-miR-153-5p, hsa-miR-6893-5p, hsa-miR-7110-5p, hsa-miR-335-3p, hsa-miR-6751-5p, hsa-miR-6511b-5p, hsa-miR-215-5p, hsa-miR-148b-3p, hsa-miR-6832-5p, hsa-miR-6839-3p, hsa-miR-5011-5p, hsa-miR-1250-3p, hsa-miR-197-3p, hsa-miR-4692, hsa-miR-190a-3p, hsa-miR-192-5p, hsa-miR-4716-5p, hsa-miR-483-3p, hsa-miR-744-3p,
hsa-miR-6811-5p, hsa-miR-4735-5p, hsa-miR-4423-5p, hsa-miR-410-3p, hsa-miR-4775, hsa-miR-3149, hsa-miR-3163
